# rno04920 Adipocytokine signaling pathway

Organism: Rattus norvegicus
Source: miEAA, miRWalk Pathways mature

microRNAs (5):
- rno-miR-27b-3p
- rno-miR-144-3p
- rno-miR-133a-3p
- rno-miR-27a-3p
- rno-miR-133b-3p
